Organism: Homo sapiens
Source: TargetScanHuman 8.0
Method: default predictions from seed matches in 3' UTRs; a lower score predicts stronger repression

Cumulative weighted context++ score -0.4 or lower (60):
AARS1, AC011897.1, AC026703.1, BAG2, C1R, CAPN1, CELF2, CEP63, CORO2A, DKFZP434H0512, EGR2, EPB41L2, FBXO45, FCHO2, FGF9, GPR161, HDGFL3, IPO7, KAT2B, KATNBL1, KCND3, KLF9, KLHL5, LAMP2, LHFPL2,
LHX2, LRAT, LRP4, MINPP1, MMD, MSMP, NFE2L2, NOG, NPL, NT5C1A, OTULINL, PPTC7, PRRG1, PSRC1, RAN, RLIM, RNF19A, SCRN1, SEC22C, SEL1L, SEPTIN2, SNX2, STK3, TIMM23, TMEM115,
TMEM218, TMEM260, TSPAN12, TSSK2, UBE2V1, VEZF1, WASF1, WNT9A, YOD1, ZNF800

Score from -0.4 to -0.2 (176):
DPYSL2, PPARGC1A, ZBTB7A, NFYA, CREB3L1, ADAM10, GPRIN3, PABPC1L2B, TMOD2, POGK, SLAIN1, RAB10, UBXN7, ERC2, SLC71A1, CAND1, WBP1L, GUCD1, EEIG1, HAND2, TLR4, LCOR, PABPC1L2A, GPR85, TRMT61B,
AMER2, GLRX5, MICAL3, CTSV, HEG1, PAX9, ELAVL2, SIAH1, TULP4, SATB2, LMAN1, SMOC2, PGP, KLK10, EAF1, AKIRIN2, B3GNT1, MOB3A, RAD51L3-RFFL, CELF1, VEGFA, TEAD1, PDE7A, MLIP, PEDS1-UBE2V1,
HDAC7, GLI3, MNS1, LSM14B, RIC1, GALNT16, RNF169, MYO10, RFFL, SLC39A9, IGFBP5, PPP1CC, CALU, ATOSA, MTSS1, PFN2, FOXP2, OGT, REST, KBTBD2, ZBTB10, KIF1B, ADGRL2, FES, ARHGAP19,
PITX2, WEE1, TTYH2, KLF6, ANKRD12, GPD1L, AFTPH, TTK, EIF4G2, SYS1, RAP2B, WNK4, FUT1, EIF2AK2, PARD6B, PTP4A3, TTYH3, TMEM98, RABIF, SPRED1, SHROOM3, LMNB1, TGFBR1, PEDS1, STRADB,
ACSL6, SNX12, PALM2AKAP2, SOX4, UST, RAB11A, TBC1D12, ANO6, RASSF2, NAA20, PDGFRA, RIC8B, SLC68A1, CCNYL1, DOK4, SLC30A5, TSC22D2, ANKFY1, ABRAXAS2, NDRG3, FBN1, DNAJB4, SNX27, HSPA4L, NUMBL,
TMEM123, BACH1, GNG12, SPRY1, SRCAP, ERLEC1, MED13, SLC2A1, WDFY3, TPGS2, JAG1, FXR1, LAMC1, YWHAG, C6orf47, FEN1, HS2ST1, RALA, NCKAP1, FKBP4, MIPOL1, CERCAM, TAF9B, FECH, TMEM168,
AP2B1, SMARCC2, MYCBP2, SLC41A2, RAP1B, MIER3, BMP2K, SLC6A6, BMP2, DTNA, VCPIP1, DPP10, BCL2L1, ADAMTS5, CAMK2N1, UBR5, NCSTN, PIN1, OSTM1, RGMB, ADAM9, ROR1, ARL15, YES1, STC2,
PHACTR2

Score weaker than -0.2, or not scored (197):
CRTC3, TFCP2, WDR37, SLC38A2, ATF6, STOX2, CHIC2, NCOA1, TMEM120B, ANKRD52, SH3D19, KDM7A, CHRM3, PROX2, SLC29A4, MFHAS1, RALGPS2, MARK1, MED28, ZNF710, FYCO1, MATR3, MPP2, FRAS1, ZNF639,
CTCF, PPP1R12A, PXMP4, TMEM50A, APPBP2, MAPK4, SULF2, DYNC1LI2, CDK17, IPPK, LHX9, FLJ00104, ABCA1, MYH9, PANK3, FBXL4, POMGNT1, SMCR8, TP53INP1, POLR3H, SERPINC1, SULF1, NPR3, SENP5, ZNF74,
HSPA13, GLUL, BIRC6, BAZ2B, ZC3HAV1, OSBPL6, NIPA1, CTTNBP2, PRR14L, KIAA0753, HDAC4, SBF1, CLIC2, SBNO1, SNTB2, RPS6KA6, PSMF1, TSPAN17, METTL8, PURB, TM7SF3, AMER1, EXTL1, RAD54L2, MAGI2,
HMGN5, IL1RAPL1, SAP30, NAALADL2, ANKIB1, PLD2, NLK, PGAP3, ATG14, PHF6, PAFAH1B2, MAPK1, ACTR1A, CDK8, JMJD7-PLA2G4B, CLSTN2, ERBIN, ZHX1, PPP1R9A, CEMIP, IFFO2, FADS1, ZNF827, SHF, NECTIN3,
PLOD1, TRIM44, FOXN2, RFX7, LRRC75A, S1PR1, GIT1, UBE2J1, FLRT2, TJP1, DENND2B, SLC44A2, UBE2I, HMBOX1, IGSF3, BCL2L2, DNAH10OS, SPRY4, LANCL3, HEY1, RALGPS1, RBM39, BCL9, HNRNPH3, RC3H1,
PRPF38A, DGKH, WNT1, PLEKHG3, SMAD2, ENTPD5, GPR107, PAX5, GLIPR1, NUFIP2, DNM3, ZDHHC20, TNN, CREB1, TENT5A, RPS6KA3, SORCS1, NDST1, ADCY6, THRA, NFAT5, SUSD6, DAG1, RAD1, CADM3,
LYSMD3, TPCN1, MID2, NCS1, CDH11, TBC1D22B, SMURF1, SP4, DCUN1D3, BICC1, ATP11A, ERBB4, PAX6, CALCOCO2, NUCKS1, TRIO, USP6NL, STRN, TOP2B, SOCS7, PBRM1, MECOM, IKZF3, C20orf144, IMPG1,
PTBP3, CISD1, MGAT1, PAK4, EHD4, MOB1B, ZBTB20, CCDC85C, FBN2, CYTH2, CDYL, SLMAP, ZNF652, AQP4, FNDC5, IGF1R, ZBTB41, CACNA1C, KDM5A, SLF2, LDLR, CUL3

microRNA family: miR-140-5p (seed AGUGGUU)
Members: hsa-miR-140-5p CAGUGGUUUUACCCUAUGGUAG
